# MP_INCREASED_AIRWAY_RESPONSIVENESS

Organism: Mus musculus
Source: MSigDB 2026.2.Mm, Mammalian Phenotype Ontology

more easily provoked into bronchoconstriction in bronchial provocation tests

Members (19):
Aqp5 Ccr3 Exph5 Grk5 Hc Icam2 Ifng Il4ra Itga9 Lamp3 Lpar2 Runx3 Spred1 Sstr4 Stard7 Tacr1 Tbx21 Ticam1 Zfp35

Exact source: MP:0001952
